# LINC01446

Organism: Homo sapiens
Source: Enrichr library lncHUB lncRNA Co-Expression
Set type: genes whose expression correlates most with the named gene across public RNA-seq samples
Resource: https://amp.pharm.mssm.edu/lnchub/

Genes (100):
LRIF1, PLEKHA8, GAGE1, ADSL, PAGE5, DCAF4L2, ZNF595, DARS2, SKIC2, RNASEH1, BAG6, GTSF1, HIC2, WDHD1, THOC5, GAGE12J, SAGE1, CSAG2, XRCC2, EMC1, ZNF200, CSAG1, GAGE12D, NAA11, PDCD11,
GAGE12F, ZNF716, URB2, POLR1B, MS4A13, DDX53, MAGEC1, CTAG1B, SLC25A13, MAGEC2, INTS1, MAGEA10, ZNF71, PNPT1, MAGEA2B, FAM133A, MCM8, GAGE12C, TPTE, TGIF2LY, RRP15, EXO1, WDCP, HEATR1, HUS1,
CTAG2, XPO5, KIF14, OR8A1, EIF3B, IGF2BP1, GAGE12G, CHD1L, GAGE12E, OR8G5, LIN28B, ESPL1, DCAF8L2, VARS1, DHX33, PLOD3, MAGEA2, MAGEA1, RFPL4B, PUS7, SUMF2, MAGEA6, TGIF2LX, COX7B2, TTLL4,
MSH2, CCT6A, CIP2A, MAGEB6, TAF1A, PPP4R3C, CT55, GPATCH4, CSAG3, ZNF492, ZNF98, ERCC6L, DHX16, MAGEB1, PRAME, MAGEA12, MAGEB2, OR8G1, WDR46, ABCF1, CAD, POLR3G, BUB1, GAGE13, MAGEA3
